GO term: cellular response to L-arginine
Species: Homo sapiens
Database: Gene Ontology annotations
Description: Any process that results in a change in state or activity of a cell (in terms of movement, secretion, enzyme production, gene expression, etc.) as a result of a L-arginine stimulus.
Identifier: GO:1903577
Parent terms: is a cellular response to amino acid stimulus; is a cellular response to nitrogen compound; is a cellular response to oxygen-containing compound; is a response to L-arginine
Aspect: biological process
Evidence codes: IBA biological aspect of ancestor; IDA direct assay; IEA electronic annotation; IMP mutant phenotype

Genes annotated directly (4):
- CASTOR2 (cytosolic arginine sensor for mTORC1 subunit 2): involved in, IDA PMID:26972053; IBA; IEA
- CASTOR1 (cytosolic arginine sensor for mTORC1 subunit 1): involved in, IDA PMID:26972053; IMP PMID:26972053; IDA PMID:33594058; IBA; 1 more
- CASTOR3P (CASTOR family member 3, pseudogene): involved in, IBA
- SLC7A5 (solute carrier family 7 member 5): involved in, IEA

Complexes and other annotated entities (2):
- CASTOR1 arginine-sensing complex: involved in, IDA PMID:26972053
- CASTOR1-CASTOR2 arginine binding complex: involved in, IDA PMID:26972053
